# Bhlhe40 (basic helix-loop-helix family, member e40)

Organism: Mus musculus
Source: RegNetwork

Targets (6):
- Bhlhe40 (basic helix-loop-helix family, member e40)
- Cebpb (CCAAT/enhancer binding protein beta)
- Hdac1 (histone deacetylase 1)
- Mlxipl (MLX interacting protein-like)
- Npas2 (neuronal PAS domain protein 2)
- Stat3 (signal transducer and activator of transcription 3)
